response to odorant (GO:1990834)
Mus musculus, miEAA, GO Annotations indirect mature

microRNAs (6):
- mmu-miR-124-3p
- mmu-miR-17-5p
- mmu-miR-327
- mmu-miR-340-5p
- mmu-miR-539-5p
- mmu-miR-706
